# mmu-miR-6961-3p

Organism: Mus musculus
Source: DIANA-TarBase v9

Targets supported by HITS-CLIP (2):
Supt6, Map3k1
